histone pre-mRNA DCP binding
Xenopus laevis, Gene Ontology annotations

Binding to the downstream cleavage product (DCP) generated by histone pre-mRNA 3'-end processing.

Identifier: GO:0071208
Parent terms: is a RNA binding
Aspect: molecular function
Evidence codes: ISS sequence or structural similarity

Genes annotated directly (1):
- snrpd3.L (small nuclear ribonucleoprotein D3 polypeptide L homeolog): enables, ISS
